gap
Homo sapiens, Harmonizome dataset Phosphosite Textmining Biological Term Annotations

Set type: biological term
Association: protein-biological term associations by occurrence of biological term in abstracts of publications describing phosphosite on protein
Measurement: association by text-mining

Genes (85):
- EIF4EBP1 (eukaryotic translation initiation factor 4E binding protein 1)
- AQP4 (aquaporin 4)
- RGS16 (regulator of G protein signaling 16)
- GJB1 (gap junction protein beta 1)
- PAK1 (p21 (RAC1) activated kinase 1)
- DPYSL2 (dihydropyrimidinase like 2)
- PDE6G (phosphodiesterase 6G)
- THOC5 (THO complex subunit 5)
- AKT1 (AKT serine/threonine kinase 1)
- TSC2 (TSC complex subunit 2)
- PRKDC (protein kinase, DNA-activated, catalytic subunit)
- ARAP3 (ArfGAP with RhoGAP domain, ankyrin repeat and PH domain 3)
- HTR3A (5-hydroxytryptamine receptor 3A)
- GJA8 (gap junction protein alpha 8)
- RACGAP1 (Rac GTPase activating protein 1)
- RAP1GAP (RAP1 GTPase activating protein)
- DAB2IP (DAB2 interacting protein)
- EGFR (epidermal growth factor receptor)
- RGS5 (regulator of G protein signaling 5)
- DLC1 (DLC1 Rho GTPase activating protein)
- ADAP1 (ArfGAP with dual PH domains 1)
- ASAP1 (ArfGAP with SH3 domain, ankyrin repeat and PH domain 1)
- MAPT (microtubule associated protein tau)
- MYL12B (myosin light chain 12B)
- RAF1 (Raf-1 proto-oncogene, serine/threonine kinase)
- RPA2 (replication protein A2)
- RGS14 (regulator of G protein signaling 14)
- RPS6KB1 (ribosomal protein S6 kinase B1)
- ATR (ATR checkpoint kinase)
- CHEK2 (checkpoint kinase 2)
- CARM1 (coactivator associated arginine methyltransferase 1)
- ARHGAP24 (Rho GTPase activating protein 24)
- RGS9 (regulator of G protein signaling 9)
- PTK2 (protein tyrosine kinase 2)
- PDPK1 (3-phosphoinositide dependent protein kinase 1)
- ATM (ATM serine/threonine kinase)
- POLR2A (RNA polymerase II subunit A)
- GJA1 (gap junction protein alpha 1)
- GJD2 (gap junction protein delta 2)
- RPS6 (ribosomal protein S6)
- RHOU (ras homolog family member U)
- ARHGAP35 (Rho GTPase activating protein 35)
- RAP1GAP2 (RAP1 GTPase activating protein 2)
- ARHGAP5 (Rho GTPase activating protein 5)
- ACACA (acetyl-CoA carboxylase alpha)
- ARHGAP22 (Rho GTPase activating protein 22)
- ARHGAP31 (Rho GTPase activating protein 31)
- SHCBP1 (SHC binding and spindle associated 1)
- HLA-B (major histocompatibility complex, class I, B)
- GNAZ (G protein subunit alpha z)
- SYNGAP1 (synaptic Ras GTPase activating protein 1)
- PDGFRB (platelet derived growth factor receptor beta)
- RASA1 (RAS p21 protein activator 1)
- KRT8 (keratin 8)
- TOPBP1 (DNA topoisomerase II binding protein 1)
- SGK1 (serum/glucocorticoid regulated kinase 1)
- MAPK14 (mitogen-activated protein kinase 14)
- ARHGAP15 (Rho GTPase activating protein 15)
- SYN1 (synapsin I)
- DOK1 (docking protein 1)
- PTK2B (protein tyrosine kinase 2 beta)
- MAPK3 (mitogen-activated protein kinase 3)
- PXN (paxillin)
- SRC (SRC proto-oncogene, non-receptor tyrosine kinase)
- RALGAPA2 (Ral GTPase activating protein catalytic subunit alpha 2)
- AQP1 (aquaporin 1 (Colton blood group))
- RANGAP1 (Ran GTPase activating protein 1)
- TBC1D1 (TBC1 domain family member 1)
- CREB1 (cAMP responsive element binding protein 1)
- DOK2 (docking protein 2)
- HLA-A (major histocompatibility complex, class I, A)
- PRKAA1 (protein kinase AMP-activated catalytic subunit alpha 1)
- CHN2 (chimerin 2)
- PPP1R12A (protein phosphatase 1 regulatory subunit 12A)
- MAPK1 (mitogen-activated protein kinase 1)
- NTRK1 (neurotrophic receptor tyrosine kinase 1)
- SPSB1 (splA/ryanodine receptor domain and SOCS box containing 1)
- GJC1 (gap junction protein gamma 1)
- GJA4 (gap junction protein alpha 4)
- ARHGAP33 (Rho GTPase activating protein 33)
- PRKAA2 (protein kinase AMP-activated catalytic subunit alpha 2)
- CHEK1 (checkpoint kinase 1)
- RB1 (RB transcriptional corepressor 1)
- GJB3 (gap junction protein beta 3)
- TBC1D4 (TBC1 domain family member 4)
